Relations of Homo sapiens GOLGA2P10 in curated interaction databases, through Pathway Commons

GOLGA2P10 interacts with APEX1 (BioGRID) [PMID 28986522].